Organism: Homo sapiens
Source: Harmonizome dataset HMDB Metabolites of Enzymes
Set type: metabolite
Association: protein-metabolite associations by manual literature curation
Measurement: association by literature curation

Genes (8):
ABCB1 CYP3A4 GABRA1 GABRB1 GABRD GABRE GABRG1 TSPO

Gene set: Ketazolam
Link: http://www.hmdb.ca/metabolites/HMDB15526
